Organism: Homo sapiens
Source: Harmonizome dataset CTD Gene-Chemical Interactions
Set type: chemical
Association: gene-chemical associations by manual literature curation
Measurement: association by literature curation

Genes (15):
AKR1B10 EGFR CYP2S1 AKR1C2 TNF AKR1C3 STAT5B AKR7A3 AKR1C1 PLCG1 STAT5A NQO1 AKR1A1 STAT1 AKR7A2

Gene set: benzo(a)pyrene-1,6-quinone
Link: http://ctdbase.org/detail.go?type=chem&acc=C030233
